Organism: Homo sapiens
Source: Enrichr library Rummagene signatures
Set type: gene sets mined from supplementary tables of open-access papers
Resource: https://rummagene.com/

Labelled up (51):
- TLR4 (toll like receptor 4)
- MEF2C (myocyte enhancer factor 2C)
- HSF2 (heat shock transcription factor 2)
- PAX6 (paired box 6)
- RIPPLY2 (ripply transcriptional repressor 2)
- TBL1X (transducin beta like 1 X-linked)
- NEUROD1 (neuronal differentiation 1)
- RGMA (repulsive guidance molecule BMP co-receptor a)
- NCK2 (NCK adaptor protein 2)
- SNAI2 (snail family transcriptional repressor 2)
- PF4V1 (platelet factor 4 variant 1)
- NR0B1 (nuclear receptor subfamily 0 group B member 1)
- PSME1 (proteasome activator subunit 1)
- FZD8 (frizzled class receptor 8)
- PHF1 (PHD finger protein 1)
- RPS6KA5 (ribosomal protein S6 kinase A5)
- MLXIPL (MLX interacting protein like)
- TWIST1 (twist family bHLH transcription factor 1)
- ZFHX4 (zinc finger homeobox 4)
- TCF21 (transcription factor 21)
- SERPINE2 (serpin family E member 2)
- SLIT3 (slit guidance ligand 3)
- STK40 (serine/threonine kinase 40)
- PF4 (platelet factor 4)
- TRIM6 (tripartite motif containing 6)
- TAF9 (TATA-box binding protein associated factor 9)
- PSMB5 (proteasome 20S subunit beta 5)
- PFDN5 (prefoldin subunit 5)
- TSPYL2 (TSPY like 2)
- NANOS1 (nanos C2HC-type zinc finger 1)
- HEY1 (hes related family bHLH transcription factor with YRPW motif 1)
- PRKACA (protein kinase cAMP-activated catalytic subunit alpha)
- RORB (RAR related orphan receptor B)
- NKX2-2 (NK2 homeobox 2)
- PRKD1 (protein kinase D1)
- TXK (TXK tyrosine kinase)
- TRIP6 (thyroid hormone receptor interactor 6)
- ZFP36L2 (ZFP36 like 2 zinc finger CCCH-type)
- PHB2 (prohibitin 2)
- SRF (serum response factor)
- SUSD4 (sushi domain containing 4)
- TAGLN3 (transgelin 3)
- NRARP (NOTCH regulated ankyrin repeat protein)
- OSR2 (odd-skipped related transciption factor 2)
- SOX12 (SRY-box transcription factor 12)
- TBL1Y (transducin beta like 1 Y-linked)
- TCEAL5 (transcription elongation factor A like 5)
- SSBP3 (single stranded DNA binding protein 3)
- NDN (necdin, MAGE family member)
- SRY (sex determining region Y)
- TCEAL3 (transcription elongation factor A like 3)

Set: PMC6547541-13059 2019 1713 MOESM2 ESM.xlsx-PageRank UP-Unnamed 31
Study: PMC6547541
